Organism: Homo sapiens
Source: Orphanet rare diseases and associated genes

Associated genes (1):
- CACNB4 (calcium voltage-gated channel auxiliary subunit beta 4): disease-causing germline mutation(s), PMID:10762541

Disease: Episodic ataxia type 5
Episodic ataxia type 5 (EA5) is an extremely rare form of Hereditary episodic ataxia characterized by recurrent episodes of vertigo and ataxia lasting several hours.
Identifier: ORPHA:211067
Parent terms: is a Hereditary episodic ataxia
